glial cell migration
Danio rerio, ZFIN single-gene phenotypes, by affected structure or process

The orderly movement of a glial cell, non-neuronal cells that provide support and nutrition, maintain homeostasis, form myelin, and participate in signal transmission in the nervous system.

Identifier: GO:0008347
Synonyms: glia cell migration
Parent terms: is a cell migration; part of gliogenesis
Child terms with annotated genes: Schwann cell migration (2); lateral line nerve glial cell migration (1)
Aspect: biological process

Genes whose perturbation gives this phenotype (3):
- sox10 (SRY-box transcription factor 10): (disrupted) sox10<m241/m241>; vu17Tg (AB) ZDB-PUB-080124-9; (disrupted) sox10<tw11/tw11>; vu17Tg (AB) ZDB-PUB-080124-9
- erbb3b (erb-b2 receptor tyrosine kinase 3b): (arrested) erbb3b<tc288d/tc288d> (AB) ZDB-PUB-050106-4
- nkx2.2a (NK2 homeobox 2a): (disrupted) vu17Tg; vu19Tg + MO4-nkx2.2a (AB) ZDB-PUB-080124-9

Further genes annotated to more specific terms (2):
dync1h1, nrg1
